Organism: Mus musculus
Source: Enrichr library Azimuth 2023
Set type: marker genes of a cell type
Resource: https://azimuth.hubmapconsortium.org/

Genes (9):
- St18 (suppression of tumorigenicity 18)
- Opalin (oligodendrocytic myelin paranodal and inner loop protein)
- Anln (anillin, actin binding protein)
- Mbp (myelin basic protein)
- Prr5l (proline rich 5 like)
- Plp1 (proteolipid protein (myelin) 1)
- Selenop (selenoprotein P)
- Tln2 (talin 2)
- Enpp6 (ectonucleotide pyrophosphatase/phosphodiesterase 6)

Gene list: Mouse Motor Cortex-cluster-Opalin+ Oligodendrocyte 1
